# endometrium luminal epithelium

Organism: Mus musculus
Source: Alliance of Genome Resources curated wild-type expression
Aspect: anatomical structure

Genes expressed here (46):
- Atp6v0a4 (ATPase, H+ transporting, lysosomal V0 subunit A4): (TS28, knock-in reporter) PMID:27368196
- Bysl (bystin-like): (TS28, immunohistochemistry) PMID:17055491
- Cdh1 (cadherin 1): (TS28, immunohistochemistry) PMID:23728800
- Crebrf (CREB3 regulatory factor): (TS28, immunohistochemistry) PMID:23400243
- Crebzf (CREB/ATF bZIP transcription factor): (TS28, immunohistochemistry) PMID:24325733
- Cxcl14 (C-X-C motif chemokine ligand 14): (TS28, RNA in situ) PMID:19626669
- Dkk1 (dickkopf WNT signaling pathway inhibitor 1): (TS28, immunohistochemistry) PMID:18068158
- Efna1 (ephrin A1): (TS28, immunohistochemistry) PMID:17039519
- Efna3 (ephrin A3): (TS28, immunohistochemistry) PMID:17039519
- Emp2 (epithelial membrane protein 2): (TS28, immunohistochemistry) PMID:16487956
- Epha1 (Eph receptor A1): (TS28, immunohistochemistry) PMID:17039519
- Epha2 (Eph receptor A2): (TS28, immunohistochemistry) PMID:17039519
- Epha4 (Eph receptor A4): (TS28, immunohistochemistry) PMID:17039519
- Esr1 (estrogen receptor 1 (alpha)): (TS28, immunohistochemistry) PMID:23307470
- Fasl (Fas ligand): (TS28, immunohistochemistry) PMID:9126971
- Fgf2 (fibroblast growth factor 2): (TS28, immunohistochemistry) PMID:7734143
- Gaa (glucosidase, alpha, acid): (TS28, RNA in situ) PMID:10233847
- Ghrl (ghrelin): (TS28, immunohistochemistry) PMID:12746326
- Hoxa10 (homeobox A10): (TS28, RNA in situ) PMID:7700356
- Hoxa11 (homeobox A11): (TS28, RNA in situ) PMID:7789268
- Hoxc9 (homeobox C9): (TS28, RNA in situ) PMID:10903530
- Hsd17b2 (hydroxysteroid (17-beta) dehydrogenase 2): (TS28, RNA in situ) PMID:10650959
- Inhba (inhibin beta-A): (TS28, immunohistochemistry) PMID:17071781
- Inhbb (inhibin beta-B): (TS28, immunohistochemistry) PMID:17071781
- Kremen1 (kringle containing transmembrane protein 1): (TS28, immunohistochemistry) PMID:18068158
- Limk2 (LIM domain kinase 2): (TS28, immunohistochemistry) PMID:16399995
- Ly6a (lymphocyte antigen 6 family member A): (TS28, immunohistochemistry) PMID:11139227; (TS28, RNA in situ) PMID:11139227
- Mt1 (metallothionein 1): (TS28, RNA in situ) PMID:2612380
- Nrg4 (neuregulin 4): (TS28, RNA in situ) PMID:15306553
- Oprm1 (opioid receptor, mu 1): (TS28, RNA in situ) PMID:9746745
- Pde11a (phosphodiesterase 11A): (TS28, immunohistochemistry) PMID:33127481
- Pgr (progesterone receptor): (TS28, immunohistochemistry) PMID:23307470
- Plcb1 (phospholipase C, beta 1): (TS28, immunohistochemistry) PMID:23295235
- Psap (prosaposin): (TS28, RNA in situ) PMID:7992842
- Ptges (prostaglandin E synthase): (TS28, RNA in situ) PMID:12080039
- Sox17 (SRY (sex determining region Y)-box 17): (TS28, immunohistochemistry) PMID:23728800
- Stc1 (stanniocalcin 1): (TS28, immunohistochemistry) PMID:11306181
- Tbx3 (T-box 3): (TS28, RNA in situ) PMID:22223620
- Tgfbr1 (transforming growth factor, beta receptor I): (TS28, immunohistochemistry) PMID:11675471
- Tgfbr2 (transforming growth factor, beta receptor II): (TS28, immunohistochemistry) PMID:11675471
- Tjp1 (tight junction protein 1): (TS28, immunohistochemistry) PMID:23728800
- Tpbg (trophoblast glycoprotein): (TS28, immunohistochemistry) PMID:15977177
- Vegfa (vascular endothelial growth factor A): (TS28, RNA in situ) PMID:7490564
- Wnt4 (WNT family member 4): (TS28, RNA in situ) PMID:26721931
- Wnt7a (WNT family member 7A): (TS28, RNA in situ) PMID:26721931
- Yy1 (YY1 transcription factor): (TS28, immunohistochemistry) PMID:23728800

Identifier: EMAPA:35309
Parent terms: part of endometrium epithelium
